Organism: Mus musculus
Source: miEAA, GO Annotations indirect mature

microRNAs (64):
mmu-miR-1946b mmu-miR-3082-3p mmu-miR-449a-5p mmu-miR-3089-5p mmu-miR-1946a mmu-miR-339-5p mmu-miR-425-5p mmu-miR-466j mmu-miR-1195 mmu-miR-207 mmu-miR-466l-5p mmu-miR-449b mmu-miR-692 mmu-miR-883b-3p mmu-miR-883a-3p mmu-miR-298-5p mmu-miR-34b-5p mmu-miR-453 mmu-miR-466d-5p mmu-miR-5119 mmu-miR-877-5p mmu-miR-546 mmu-miR-489-3p mmu-miR-3094-5p mmu-miR-3108-5p
mmu-miR-3071-5p mmu-miR-466a-5p mmu-miR-3069-5p mmu-miR-1306-5p mmu-miR-301b-3p mmu-miR-3964 mmu-miR-1187 mmu-miR-34c-5p mmu-miR-10b-5p mmu-miR-297a-5p mmu-miR-1199-5p mmu-miR-10a-5p mmu-miR-24-3p mmu-miR-466p-5p mmu-miR-466e-5p mmu-miR-3066-5p mmu-miR-380-5p mmu-miR-876-5p mmu-miR-466f mmu-miR-449c-5p mmu-miR-466h-5p mmu-miR-34a-5p mmu-miR-3473c mmu-miR-149-5p mmu-miR-124-3p
mmu-miR-340-5p mmu-miR-466m-5p mmu-miR-18a-5p mmu-miR-466k mmu-miR-19b-3p mmu-miR-30e-5p mmu-miR-466i-5p mmu-miR-1198-5p mmu-miR-18b-5p mmu-miR-669m-5p mmu-miR-466g mmu-miR-363-5p mmu-miR-511-3p mmu-miR-541-5p

microRNA set: regulated exocytosis (GO:0045055)
